Relations of Homo sapiens PTGS2 in MSigDB transcription factor motif sets, through Pathway Commons

PTGS2 has its expression controlled by CUX1; HNF1A.